Animal Mammary Neoplasms
Homo sapiens, DisGeNET, all sources

UMLS: C0024667
Class: Neoplastic Process

Score 0.3 or more (142):
ACTB, ACTG1, ACTN4, ADCY5, ALCAM, ANXA1, ANXA2, ANXA4, APC, AQP1, CCND1, BRCA1, CAPZB, CCNH, SCARB1, CDC42, CDH1, CDK4, CDS1, CNN3, COL5A1, COMT, CSN2, CSN3, SLC25A10,
DBI, DES, DUSP6, S1PR1, EEF1A1, EGFR, EIF5A, ENO1, EPHX1, ERBB2, ESR1, ESR2, FABP4, ACSL1, EFEMP1, FN1, GATA3, GATM, GGT1, GNAI2, GSS, HBA1, HNRNPA1, HRAS, ID3,
ID4, IL6ST, INSIG1, KNG1, KRT5, STMN1, LGALS7, LPL, EPCAM, MDH2, KITLG, MGP, MIF, MT-CO1, NDN, PEBP1, FURIN, PDGFA, PGAM1, PGR, PHB1, PIK3R1, PKM, PPARA, PRL,
PRLR, PSMA4, PSME1, PTBP1, PTGER1, PTN, RAN, RASA1, RASGRF2, RB1, RBP1, RBP4, RCN1, RPL3, RPL6, RPS14, S100A6, S100A8, SCD, SELENOP, SRSF2, SGK1, SLC12A2, SNCG, SNRPD3,
SOX9, STAT3, STAT5A, PRDX2, TF, TGFA, THRSP, TKT, TLE4, TPM3, TRPS1, UBE2I, UCP2, EZR, XDH, YWHAZ, CASK, VAMP8, LIN7A, TSC22D1, MPZL1, TP53I3, GDA, MRC2, BASP1,
SPINT2, PLK2, CORO1A, RASSF1, PADI4, NSMF, G0S2, LSR, KRT71, TMEM37, TUBB2B, MIR100, MIR10A, MIR10B, MIR145, MIR205, GLYCAM1

Score 0.1 to 0.3 (5):
- AREG (amphiregulin)
- H3-3B (H3.3 histone B)
- IGF2 (insulin like growth factor 2)
- SOD1 (superoxide dismutase 1)
- ATP5IF1 (ATP synthase inhibitory factor subunit 1)
